Organism: Homo sapiens
Source: miEAA, miRTarBase mature

microRNAs (12):
hsa-miR-670-5p hsa-miR-4719 hsa-miR-10b-5p hsa-miR-125b-5p hsa-miR-4732-3p hsa-miR-641 hsa-miR-3161 hsa-miR-3617-5p hsa-miR-4319 hsa-miR-125a-5p hsa-let-7c-5p hsa-miR-345-3p

microRNA set: HOXD1
